# GW711782X

Organism: Homo sapiens
Source: DSigDB
Evidence: kinase inhibitor profiling, GSK panel

Targets (1):
- ABL1 (ABL proto-oncogene 1, non-receptor tyrosine kinase): 12.85% of control activity at 1uM; 11.87% of control activity at 1uM
